Organism: Dictyostelium discoideum
Source: Gene Ontology annotations
Aspect: molecular function
Evidence codes: IBA biological aspect of ancestor

Genes annotated directly (1):
- taz (phospholipid/glycerol acyltransferase domain-containing protein): enables, IBA

GO term: 1-acylglycerophosphocholine O-acyltransferase activity
Catalysis of the reaction: 1-acyl-sn-glycero-3-phosphocholine + acyl-CoA = phosphatidylcholine + CoA.
Identifier: GO:0047184
Parent terms: is a acyltransferase activity, transferring groups other than amino-acyl groups
